essential thrombocythemia
Mus musculus, Alliance of Genome Resources disease annotations

A myeloproliferative neoplasm that is characterized by sustained thrombocytosis in the blood, increased numbers of large, mature megakaryocytes in the bone marrow, and episodes of thrombosis and/or hemorrhage and that results in the overproduction of platelets.

Identifier: DOID:2224
Synonyms: autosomal dominant thrombocytoses; autosomal dominant thrombocytosis; essential thrombocythaemia; Essential Thrombocythemias; familial thrombocytosis; Hemorrhagic Thrombocythemia
Parent terms: is a myeloproliferative neoplasm; is a thrombocytosis
Evidence codes: IEA electronic annotation; TAS traceable author statement

Associated genes (11):
- Calr (calreticulin): implicated, TAS (Calr<tm1(CALR*)Argr>) PMID:29282219 | implicated via orthology, IEA based on CALR (Hsa)
- Cd36 (CD36 molecule): marker via orthology, IEA based on CD36 (Hsa)
- Cd40lg (CD40 ligand): marker via orthology, IEA based on CD40LG (Hsa)
- Elane (elastase, neutrophil expressed): marker via orthology, IEA based on ELANE (Hsa)
- Jak2 (Janus kinase 2): implicated, TAS (Jak2<tm1(JAK2)Argr>) PMID:20489053 | implicated via orthology, IEA based on JAK2 (Hsa)
- Mpl (Mpl proto-oncogene, thrombopoietin receptor): implicated via orthology, IEA based on MPL (Hsa)
- Myb (Myb proto-oncogene, transcription factor): implicated, TAS (Myb<boo>) PMID:20610815
- Sh2b3 (SH2B adaptor protein 3): implicated via orthology, IEA based on SH2B3 (Hsa)
- Thpo (thrombopoietin): marker via orthology, IEA based on THPO (Hsa)
- Vcam1 (vascular cell adhesion molecule 1): marker via orthology, IEA based on VCAM1 (Hsa)
- Vwf (Von Willebrand factor): implicated via orthology, IEA based on VWF (Hsa)

Shown not to apply (1):
- Jak2 : not implicated, TAS (Jak2<tm1.1Jlvl>) PMID:20472827
